Organism: Mus musculus
Source: miEAA, miRPathDB GO Molecular function mature

microRNAs (8):
mmu-miR-1905, mmu-miR-291a-5p, mmu-miR-291b-5p, mmu-miR-34b-3p, mmu-miR-484, mmu-miR-490-3p, mmu-miR-501-5p, mmu-miR-710

microRNA set: enzyme regulator activity
